# basolateral protein secretion

Organism: Drosophila melanogaster
Source: Gene Ontology annotations
Aspect: biological process
Evidence codes: IMP mutant phenotype

The controlled release of proteins from a cell at the sides which interface adjacent cells and near the base.

Genes annotated directly (3):
- Crag (Calmodulin-binding protein related to a Rab3 GDP/GTP exchange protein): involved in, IMP PMID:27404358
- Ehbp1 (Eps15 homology domain containing protein-binding protein 1): involved in, IMP PMID:27404358
- Rab10 (Rab10): involved in, IMP PMID:27404358

Identifier: GO:0110010
Parent terms: is a protein secretion
